GO term: AMP salvage
Species: Candida dubliniensis CD36
Database: Gene Ontology annotations
Description: The chemical reactions and pathways resulting in the formation of adenosine monophosphate (AMP) from derivatives of it (either adenine, ADP or adenosine 3',5'-bisphosphate) without de novo synthesis.
Identifier: GO:0044209
Synonyms: adenosine monophosphate salvage; AMP biosynthetic process via salvage pathway
Parent terms: is a AMP biosynthetic process; is a purine ribonucleotide salvage
Aspect: biological process
Evidence codes: IEA electronic annotation

Genes annotated directly (1):
- APT1 (adenine phosphoribosyltransferase): acts upstream of or within, IEA
